Gene set: Apoptosis of Chondrocyte
Species: Homo sapiens
Database: Enrichr library Elsevier Pathway Collection
Set type: genes taking part in a curated pathway
Resource: http://www.transgene.ru/disease-pathways/

Genes (22):
BAX BCL2 BID CASP8 CASP9 CYCS FADD FAS MAP2K3 MAP2K6 MAP2K7 MAP3K14 MAP3K5 MAP3K7 MAPK14 MAPK8 NFKBIA TNF TNFRSF1A TNFRSF1B TRADD TRAF2
